PMC7485387 F1
Homo sapiens, Enrichr library PFOCR Pathways 2023

Study: PMC7485387
Set type: genes read from a pathway figure of a published paper
Resource: https://pfocr.wikipathways.org/

Genes (21):
STAT3, FGF23, IL6R, HIF1A, EGR1, FGF2, ORAI1, MAK, PTH, MYD88, PTH1R, VDR, FGFR1, PHEX, TRAF6, TLR4, FOXO1, NEB, IGF1R, ALK, DMP1
